Set: HT-3
Species: Homo sapiens
Database: Harmonizome dataset COSMIC Cell Line Gene CNV Profiles
Description: disease: carcinoma (cervix primary) (Cell Line Ontology, CLO_0004286)
Set type: cell line
Association: gene-cell line associations by copy number variation of gene across cell lines
Measurement: copy number variation by microarray

Low copy number (12):
- IL27 (interleukin 27)
- APOBR (apolipoprotein B receptor)
- XPO6 (exportin 6)
- CLN3 (CLN3 lysosomal/endosomal transmembrane protein, battenin)
- SBK1 (SH3 domain binding kinase 1)
- SBNO2 (strawberry notch homolog 2)
- EIF3CL (eukaryotic translation initiation factor 3 subunit C like)
- EIF3C (eukaryotic translation initiation factor 3 subunit C)
- NUPR1 (nuclear protein 1, transcriptional regulator)
- SGF29 (SAGA complex associated factor 29)
- SULT1A1 (sulfotransferase family 1A member 1)
- SULT1A2 (sulfotransferase family 1A member 2)
